lysosome-related organelle localization variant
Caenorhabditis elegans, WormBase phenotype annotations

Any variation in the subcellular localization of membrane bound organelles, known as lysosome-related organelles (LROs) that, like lysosomes, have an acidic interior and generally act to digest components of the cell but are distinct in function, composition, and morphology, compared to control.

Identifier: WBPhenotype:0002099
Parent terms: is a cell component localization variant

Genes whose perturbation gives this phenotype (13):
- cdgs-1 (Phosphatidate cytidylyltransferase): (RNAi) WBPaper00041129
- noah-2 (PAN domain protein): (RNAi) WBPaper00041129
- pgm-2 (PGM_PMM_I domain-containing protein;Phosphoglucomutase-2): (RNAi) WBPaper00041129
- syx-18 (t-SNARE coiled-coil homology domain-containing protein): (RNAi) WBPaper00041129
- vha-1 (V-type proton ATPase 16 kDa proteolipid subunit c 1): (RNAi) WBPaper00041129
- let-805 (Fibronectin type-III domain-containing protein;SHOCT domain-containing protein): (RNAi) WBPaper00041129
- pgp-2 (ABC-type xenobiotic transporter): (RNAi) WBPaper00041129
- apd-3 (AP-3 complex subunit delta;AP-3 complex subunit delta domain-containing protein): (RNAi) WBPaper00041129
- apm-3 (MHD domain-containing protein): (RNAi) WBPaper00041129
- pgp-1 (Multidrug resistance protein pgp-1): (RNAi) WBPaper00041129
- apb-3 (AP-3 complex subunit beta): (RNAi) WBPaper00041129
- gob-1 (Trehalose-phosphatase): (RNAi) WBPaper00041129
- aps-3 (AP complex mu/sigma subunit domain-containing protein): (RNAi) WBPaper00041129
